Organism: Xenopus laevis
Source: Gene Ontology annotations
Aspect: molecular function
Evidence codes: IDA direct assay; IEA electronic annotation; ISS sequence or structural similarity

Genes annotated directly (7):
- ppp1r14b.L: enables, IEA
- ensa.S (endosulfine alpha S homeolog): enables, IDA PMID:21164013; IDA PMID:21164014
- arpp19.S (cAMP regulated phosphoprotein 19kDa S homeolog): enables, ISS
- ppp1r14c.L: enables, IEA
- ppp1r14b.S: enables, IEA
- tesc.L (tescalcin L homeolog): enables, ISS
- arpp19.L (cAMP regulated phosphoprotein 19kDa L homeolog): enables, IDA PMID:21164013; IDA PMID:21164014

Further genes annotated to more specific terms (20):
- ppp1r11.S
- pabir3.S (PABIR family member 3 S homelog)
- ppp1r26.S
- pabir3.L (PABIR family member 3 L homeolog)
- ppp1r1b.S
- ppp1r2.L
- ppp1r26.L
- ppp1r1c.L
- phactr3.L
- mrtfa.L (myocardin related transcription factor A L homeolog)
- ppp1r2.S
- ppp1r17.L
- phactr1.L
- ppp1r11.L
- pabir2.L (PABIR family member 2 L homeolog)
- ppp1r1a.L
- phactr2.L
- ppp1r1a.S
- cip2a.L
- phactr3.S

GO term: phosphatase inhibitor activity
Binds to and stops, prevents or reduces the activity of a phosphatase.
Identifier: GO:0019212
Parent terms: is a enzyme inhibitor activity; is a phosphatase regulator activity
Child terms with annotated genes: protein phosphatase inhibitor activity (20)
